methyltransferase activity (GO:0008168)
Mus musculus, miEAA, GO Annotations indirect mature

microRNAs (42):
mmu-miR-466n-5p, mmu-miR-148b-3p, mmu-miR-136-5p, mmu-miR-511-5p, mmu-miR-466b-5p, mmu-miR-466p-5p, mmu-miR-466c-5p, mmu-miR-466e-5p, mmu-miR-425-5p, mmu-miR-370-3p, mmu-miR-143-5p, mmu-miR-541-5p, mmu-miR-5116, mmu-miR-532-5p, mmu-miR-466k, mmu-miR-466h-5p, mmu-miR-759, mmu-miR-15a-5p, mmu-miR-466l-5p, mmu-miR-361-5p, mmu-miR-152-3p, mmu-miR-377-3p, mmu-miR-126a-3p, mmu-miR-1187, mmu-miR-29a-3p,
mmu-miR-29b-3p, mmu-miR-466o-5p, mmu-miR-495-3p, mmu-miR-342-3p, mmu-miR-466i-5p, mmu-miR-124-3p, mmu-miR-582-5p, mmu-miR-669m-5p, mmu-miR-7b-5p, mmu-miR-466m-5p, mmu-miR-148a-3p, mmu-miR-143-3p, mmu-miR-3074-1-3p, mmu-miR-466a-5p, mmu-miR-466j, mmu-miR-466d-5p, mmu-miR-17-5p
